Transcription factor: Nr6a1 (nuclear receptor subfamily 6, group A, member 1) (part 3 of 3)
Species: Mus musculus
Database: UniBind robust binding sites
Method: ChIP-seq peaks with a well-placed motif match, within 1000 bases of a transcription start site; from most of the collection's experiments

Genes with a site, most supported first, continued:
Dnajc11, Klhl21, Gm9768, Zbtb48, Plekhg5, Acot7, Rpl22, Gm13645, ENSMUSG00000090057, Lrrc47, Wrap73, Ski, Faap20, Gnb1, Nadk, Slc35e2, Cdk11b, Gm16023, Mib2, Tmem240, 1500002C15Rik, Atad3a, Atad3aos, Vwa1, Mrpl20,
Ints11, Cptp, Noc2l, Cdk6, Gatad1, Krit1, Ankib1, Akap9, Wdr46-ps, Cyp51, Fzd1, ENSMUSG00000105864, Cdk14, Steap2, Steap1, Slc25a40, Abcb1b, Gm5106, Gm38242, Sema3d, ENSMUSG00000089244, ENSMUSG00000085352, Cacna2d1, Sema3c, Phtf2,
Tmem60, Ptpn12, Gsap, Napepld, Pmpcb, Gm42509, 5031425E22Rik, Pus7, Rint1, Tomm7, Klhl7, Nup42, Kcnh2, Abcb8, Cdk5, Slc4a2, Fastk, 1700022A21Rik, Nub1, ENSMUSG00000089475, Prkag2os1, Prkag2, Gm19088, Galntl5, 1700096K18Rik,
Xrcc2, Gm43611, Insig1, Gm26608, Dnajb6, ENSMUSG00000053121, Gm43386, Garem2, 3110082J24Rik, Hadha, Hadhb, Mir1960, Selenoi, ENSMUSG00000085099, Dpysl5, Tmem214, Agbl5, Ost4, Khk, Abhd1, Preb, ENSMUSG00000101678, Gtf3c2, Eif2b4, Snx17,
Zfp513, Fosl2, Pisd, Prr14l, Maea, Uvssa, Letm1, Nsd2, Fam193a, Add1, Mir7036b, Gm42867, Msantd1, 4930478P22Rik, Trmt44, Grpel1, 2210406O10Rik, Tada2b, Tbc1d14, Gm25767, Mrfap1, Wfs1, Zbtb49, Lyar, Tmem128,
Slc2a9, Gm43456, ENSMUSG00000107193, Gm43020, Gm43184, Lcorl, ENSMUSG00000105459, ENSMUSG00000029089, Adgra3, Gm42460, Mir6417, Sepsecs, Smim20, ENSMUSG00000077696, ENSMUSG00000106808, Pcdh7, 4932441J04Rik, Gm42640, Rell1, 5830416I19Rik, Pgm2, C030018K13Rik, Gm43837, ENSMUSG00000093029, Klf3,
Tlr1, Klhl5, Rfc1, Lias, Rpl9, Ugdh, N4bp2, ENSMUSG00000106978, ENSMUSG00000106768, ENSMUSG00000093070, Rbm47, Gm26725, Limch1, Gm43282, Commd8, Atp10d, Nipal1, Gm43717, Tec, Fryl, Dcun1d4, 1700019F05Rik, Gm18593, Srd5a3, Gm43658,
Gm7467, Exoc1, Aasdh, ENSMUSG00000072852, Polr2b, Noa1, Gm34648, Tecrl, Cenpc1, Utp3, Mob1b, Dck, Cox18, ENSMUSG00000106863, Cxcl1, Gm19619, Parm1, 1700063O14Rik, ENSMUSG00000088949, Naaa, Cxcl10, Shroom3, Septin11, Gm43173, 2010109A12Rik,
Ccni, Ccng2, Cnot6l, Fras1, Anxa3, Bmp2k, Prkg2, ENSMUSG00000089809, Hnrnpd, Sec31a, Hpse, Mrps18c, Helq, Gm43511, Abraxas1, Gm43514, Gpat3, ENSMUSG00000087611, Gm42987, Wdfy3, ENSMUSG00000106492, Sparcl1, ENSMUSG00000097877, Spp1, Gm42793,
Pkd2, Zfp951, Gbp9, Gm43302, Gbp6, ENSMUSG00000106438, Lrrc8b, Lrrc8d, Zfp326, Gm26692, ENSMUSG00000105421, Gm43592, ENSMUSG00000072769, Tmem271rt, Atp5me, ENSMUSG00000118523, Tmem175, Gak, Idua, Slc26a1, Gm35315, ENSMUSG00000081865, Pgam5, Fbrsl1, Gm42596,
Galnt9, Ddx51, Noc4l, Gm43759, Crybb3, Gm42161, Lhfpl7, Sart3, Iscu, Dao, Svop, Usp30, Myo1h, Git2, Oasl2, Oasl1, Gm13822, Rnf10, Coq5, Triap1, Gatc, Gm13832, ENSMUSG00000094377, ENSMUSG00000096243, ENSMUSG00000081282,
Pxn, Gcn1, Rab35, 1110006O24Rik, Gm14508, C330018A13Rik, Hspb8, Suds3, Pebp1, Vsig10, ENSMUSG00000072688, Wsb2, Rfc5, ENSMUSG00000086075, Fbxo21, Med13l, Gm43788, Gm43274, Tbx3, ENSMUSG00000086847, Rbm19, Oas1c, Oas1b, Gm42656, Gm42930,
Rpl6, Gm26205, Hectd4, Gm42917, Naa25, Aldh2, Atxn2, Pheta1, ENSMUSG00000104719, Cux2, Ppp1cc, Tctn1, Vps29, Rad9b, Arpc3, Anapc7, P2rx4, Rnf34, Kdm2b, Orai1, ENSMUSG00000106555, Tmem120b, Psmd9, Cfap251, Gm43813,
Diablo, Vps33a, Kntc1, Rsrc2, Denr, Ccdc62, Gm43661, Abcb9, Ogfod2, ENSMUSG00000085433, Cdk2ap1, Kmt5a, Rilpl1, Gm43034, Tmed2, Atp6v0a2, Gm42838, Ubc, Gm10382, Dhx37, Gm43752, Bri3bp, Ran, Sfswap, ENSMUSG00000104873,
Nipsnap2, Psph, Cct6a, Sumf2, Chchd2, Vkorc1l1, Gusb, Rabgef1, Tmem248, Gm6598, Auts2, Rcc1l, B230377A18Rik, Gtf2ird2, Rfc2, Eif4h, Wbscr25, Baz1b, Fkbp6, Pom121, Por, Styxl1, Mdh2, Hspb1, Ywhag,
Ssc4d, Polr2j, Gm5050, ENSMUSG00000086220, Cux1, Plod3, Znhit1, Vgf, Srrt, Ephb4, ENSMUSG00000106237, Mospd3, ENSMUSG00000105408, Pcolce, Gm36266, ENSMUSG00000029720, Fbxo24, Lrch4, Agfg2, Nyap1, Ppp1r35, ENSMUSG00000106435, Zscan21, Cops6, Lamtor4,
Trappc14, 6330418K02Rik, Zfp157, Zfp68, Gm42815, Fam20c, Pdgfa, Prkar1b, ENSMUSG00000106127, Cox19, Micall2, Mafk, Psmg3, Gm26938, Elfn1, Gm43195, Eif3b, Kif19b, Ttyh3, Brat1, Gna12, Foxk1, Rnf216, Zfp12, Zdhhc4,
ENSMUSG00000089889, Gm43397, Kdelr2, Gm20635, ENSMUSG00000097287, Aimp2, ENSMUSG00000079109, Ccz1, ENSMUSG00000093856, Bri3, Trrap, Smurf1, Gm50458, Pdap1, Bud31, Atp5mf, Zkscan5, Zfp655, Rnf6, Cdk8, Gm15739, 4930573C15Rik, Rasl11a, Gtf3a, D5Ertd605e,
Gm42883, Slc46a3, Slc7a1, Gm15409, ENSMUSG00000108207, Gm15406, Medag, Tex26, ENSMUSG00000106674, B3glct, Brca2, N4bp2l1, N4bp2l2, Stard13, ENSMUSG00000107387, ENSMUSG00000097321, Gm43129, Gm42642, Pon3, Asb4, 1700019G24Rik, Gm20619, Gm43961, Mios, Rpa3,
Umad1, Gm45062, Gm8428, Ica1, Nxph1, Coxfa4, Thsd7a, Tmem106b, Mdfic, Tes, Gm15473, Gm4876, Cav2, Gm29591, Met, Gm26738, ENSMUSG00000098570, ENSMUSG00000098791, Tspan12, Gm30270, ENSMUSG00000106871, Ing3, Ndufa5, Asb15, Lmod2,
Gcc1, Mir129-1, Hilpda, Calu, Irf5, Tnpo3, Smo, Ahcyl2, Strip2, ENSMUSG00000087846, Zc3hc1, Tmem209, Ssmem1, Mir29b-1, Mir29a, Lncpint, ENSMUSG00000086922, Gm43800, Podxl, Chchd3, Slc35b4, Akr1b8, Akr1b10, Gm13857, Tmem140,
Cyren, Wdr91, Nup205, Fam180a, Mtpn, D630045J12Rik, Ubn2, Luc7l2, Slc37a3, Braf, Gm26638, Agk, Ephb6, Casp2, ENSMUSG00000084422, Zyx, Tas2r126, Ezh2, Rny1, Zfp777, Zfp862-ps, Repin1, Gm44965, Zfp775, Gpnmb,
Malsu1, Osbpl3, Snx10, ENSMUSG00000108145, Skap2, Gm44077, ENSMUSG00000098536, ENSMUSG00000099068, ENSMUSG00000085696, Gm29430, Hoxa4, Hoxa5, Hoxa6, Hoxa3, Gm28308, Hoxa10, Hoxa11, ENSMUSG00000086427, ENSMUSG00000098435, ENSMUSG00000098717, ENSMUSG00000098969, ENSMUSG00000102373, Hibadh, Gm24355, Tax1bp1,
Gm43966, Creb5, ENSMUSG00000086946, Wipf3, Plekha8, Nod1, Mindy4, Aqp1, Lsm5, Fkbp9, Gm45193, Ppm1k, Herc6, Lancl2, Herc3, Tigd2, Gprin3, Prdm5, ENSMUSG00000085689, Gm44289, 2610300M13Rik, Vmn1r33, Gm44052, Chmp3, ENSMUSG00000107406,
Immt, Gm44771, Polr1a, Ptcd3, St3gal5, Usp39, Rnf181, Capg, Retsat, Elmod3, Gm38114, Gm37736, ENSMUSG00000107610, Gm26640, Tmsb10, Dnah6, Suclg1, Gcfc2, Mrpl19, Gm44202, Gm44145, ENSMUSG00000079511, Ccdc142, Mrpl53, ENSMUSG00000087578,
Dctn1, Bola3, Zfp638, Dysf, ENSMUSG00000107926, Exoc6b, Spr, Sfxn5, Rab11fip5, Smyd5, ENSMUSG00000040078, Nat8f4, Add2, Gm44089, Snrpg, A430078I02Rik, ENSMUSG00000101655, Pcbp1, 1600020E01Rik, Anxa4, Aak1, 2610306M01Rik, Nfu1, Gm44418, ENSMUSG00000108120,
Copg1, Gm5577, Ruvbl1, Abtb1, Gm15612, Tpra1, Vmn1r40, Vmn1r-ps26, Zxdc, Cfap100, Gm44002, Tmem43, Chchd4, Xpc, Lsm3, Slc6a6, ENSMUSG00000108574, Fgd5, Rbsn, Prickle2, Lrig1, Gm43997, Eogt, Gm44065, Tmf1,
Uba3, Foxp1, Gm20696, Eif4e3, Gm33201, Gm44107, 1700049E22Rik, Gxylt2, ENSMUSG00000084157, Gm43953, Sumf1, Arl8b, Edem1, Lhfpl4, Camk1, Emc3, Fancd2, Gm44232, Brk1, Irak2, Gm43912, Tatdn2, Sec13, Hrh1, Mkrn2,
Cand2, Mbd4, Ift122, H1f8, Tmcc1, ENSMUSG00000092625, Washc2, 9530062K07Rik, Cxcl12, Gm6227, Zfp248, Wnt5b, Rad52, ENSMUSG00000097831, Pex26, Gm44148, M6pr, Aicda, Gm16557, Gm16556, Gm5112, Foxj2, Gm26826, Necap1, Pex5,
C1rb, Grcc10, Rnu7, Eno2, Spsb2, Cdca3, Usp5, Zfp384, Ing4, Gm44597, Nop2, Iffo1, Mrpl51, Ncapd2, Gm24175, Gm44259, Ltbr, Tnfrsf1a, Ndufa9, Tigar, Gm38404, ENSMUSG00000106843, Parp11, Tulp3, Gm26770,
Foxm1, Itfg2, Gm44000, Clec2d, Gm43914, Tmem52b, Gabarapl1, ENSMUSG00000097675, Gm44182, Ybx3, Smim10l1, Etv6, Gm17088, Bcl2l14, ENSMUSG00000107728, Borcs5, Dusp16, Gpr19, 2810454H06Rik, Lockd, Gm44238, Gprc5a, Fam234b, Emp1, H4c16,
Gm43969, H2aj, ENSMUSG00000105415, Mgst1, Plekha5, Aebp2, Gm44013, Pyroxd1, Recql, Golt1b, Ldhb, Cmas, Gm7457, C2cd5, ENSMUSG00000088867, Bcat1, Etfrf1, Dnai7, Rassf8, ENSMUSG00000085658, Gm43909, Fgfr1op2, Ints13, Tm7sf3, Ccdc91,
ENSMUSG00000072660, Tmtc1, Sinhcaf, ENSMUSG00000085355, Gm15779, Ndufa3, ENSMUSG00000085039, Cnot3, Rps9, Leng8, D030047H15Rik, Tnnt1, Hspbp1, Brsk1, Tmem238, Ube2s, Zfp628, Ssc5d, Zfp865, Vmn1r58, Zfp787, Gm45841, Gm45069, Gm20715, Zfp954,
Zfp418, ENSMUSG00000098900, ENSMUSG00000110105, Clcn4, Mir5620, Zfp606, 1810019N24Rik, Zfp324, Zfp446, Chmp2a, Vmn1r87, Lig1, Zswim9, Selenow, Ehd2, Napa, Kptn, Dhx34, Inafm1, Ccdc9, Gm45510, Tmem160, Gng8, ENSMUSG00000108671, Pnma8b,
Ppp5c, Mypop, Dmpk, Fbxo46, Qpctl, Snrpd2, Opa3, Rtn2, ENSMUSG00000097266, Gm44698, ENSMUSG00000108854, Polr1g, Ppp1r13l, Ercc2, Trappc6a, Bloc1s3, Ppp1r37, Clasrp, Relb, Tomm40, Lncob1, Gm16184, Pvr, ENSMUSG00000090075, Zfp111,
Zfp108, Zfp93, Kcnn4, Smg9, Zfp428, Irgq, Gm53033, Rps19, Arhgef1, Atp1a3, Zfp526, Dedd2, Gsk3a, Cic, Megf8, 4732471J01Rik, Lipe, Dmac2, B9d2, Ccdc97, Gm29763, Egln2, Snrpa, Actmap, Coq8b,
ENSMUSG00000084974, Prx, ENSMUSG00000087371, Hipk4, Akt2, Map3k10, Zfp607a, Psmc4, Timm50, Rps16, Zfp36, Gm44710, Mrps12, Sars2, Hnrnpl, Gm44702, Ech1, Lgals7, ENSMUSG00000109307, Gm44699, Psmd8, Yif1b, 2200002D01Rik, Ppp1r14a, Sipa1l3,
Wdr87, Zfp790, Zfp27, Mir7668, Zfp568, Zfp14, Zfp146, Gm5113, Capns1, Syne4, ENSMUSG00000109467, Arhgap33, Lin37, Kmt2b, Mir3569, Cox6b1, Rbm42, Haus5, Gm21982, Usf2, Gm17077, Lgi4, Scn1b, Gpi1, Gm12758,
ENSMUSG00000086526, ENSMUSG00000108737, Gm12774, Lsm14a, ENSMUSG00000108732, Cebpg, ENSMUSG00000108333, Cebpa, Gm45091, ENSMUSG00000108575, Gpatch1, Faap24, Pdcd5, E130304I02Rik, Zfp507, Ccne1, Zfp939, ENSMUSG00000046372, Gm33989, AW146154, Gm20449, Zfp141, Zfp715, Zfp719, Ctu1,
ENSMUSG00000108783, ENSMUSG00000108322, Pold1, Gm18256, Akt1s1, Tbc1d17, Mir707, Irf3, Bcl2l12, Rras, Scaf1, Nosip, Prrg2, Gm45669, Rcn3, Fcgrt, Slc6a21, Snrnp70, Gys1, Ruvbl2, Bax, Nucb1, Gm45437, Fut2b, Sphk2,
Rpl18, Sack1e, ENSMUSG00000003271, ENSMUSG00000109602, Cyth2, Gm45444, Grwd1, ENSMUSG00000110020, Kdelr1, Emp3, Tph1, ENSMUSG00000087298, Misfa, LOC102637012, Gm14377, Zdhhc13, ENSMUSG00000108950, Gm37613, Prmt3, Gm45072, Fancf, Gas2, Cyfip1, Herc2, Ube3a,
Gm7482, E030018B13Rik, Klf13, Mtmr10, Gm45212, Nsmce3, 1810008I18Rik, Selenos, Gm45081, Gm10974, ENSMUSG00000087834, Aldh1a3, ENSMUSG00000109039, ENSMUSG00000086628, Gm44886, Arrdc4, ENSMUSG00000109021, Gm5335, Gm44553, Chd2, Gm44734, ENSMUSG00000069196, Gm44835, AU020206, Mir7-2,
Aen, Isg20, Gm44815, Polg, ENSMUSG00000108599, ENSMUSG00000108616, Anpep, Arpin, Zfp710, Prc1, Unc45a, Furin, Gm44851, Zfp592, Gm44899, Pde8a, Whamm, Ramac, 3110040N11Rik, Gm45845, Gm45016, Gm20744, Sh3gl3, Gm45089, Adamtsl3,
Efl1, Saxo2, Gm39043, Gm44530, Mesd, Gm49493, Gm44826, ENSMUSG00000109341, Ctxnd1, Fah, Gm6230, Ctsc, Tmem135, Gm44995, Prss23, Gm44860, Gm44861, Gm45223, Gm45222, Gm45220, Ccdc83, Crebzf, Tmem126a, Gm44907, Tmem126b,
ENSMUSG00000109037, Ankrd42, Gm37008, Pcf11, Gm26981, Ddias, Prcp, Gm15413, Gm15416, Gm44633, ENSMUSG00000089259, Alg8, Tsku, Gm44507, Emsy, ENSMUSG00000109149, Gm18943, Rps3, Snord15a, Arrb1, Lipt2, P4ha3, Ppme1, C2cd3, ENSMUSG00000099137,
ENSMUSG00000081359, ENSMUSG00000109171, Atg16l2, ENSMUSG00000110195, Mir139, ENSMUSG00000073985, Anapc15, Lrrc51, Stim1, Or52i2, Trim30a, Or52u1, Usp17le, Cavin3, Gm45667, Rpl27a, Ascl3, Tmem9b, 4930431P19Rik, Gm23100, Gm45819, Wee1, Sbf2, Gm21123, ENSMUSG00000109749,
Zbed5-ps, Usp47, Tead1, ENSMUSG00000085945, ENSMUSG00000106046, Gm45614, Far1, Rras2, Psma1, Snord14a, Rps13, Gm44777, ENSMUSG00000108359, Rps15a, Smg1, 4930583K01Rik, Syt17, Gm44652, Itpripl2, Coq7, Knop1, Iqck, Rexo5, Eri2, Pdzd9,
ENSMUSG00000108935, Eef2k, Polr3e, Slc68a2, Cdr2, Mettl9, ENSMUSG00000053358, ENSMUSG00000053081, Usp31, Tnrc6a, Sbk1, Spns1, Sh2b1, Eif3c, Nupr1, Sgf29, 2510046G10Rik, Ypel3, ENSMUSG00000055323, Aldoa, Ino80e, Hirip3, Taok2, Tmem219, Kctd13,
Sez6l2, Asphd1, Prrt2, Maz, Zfp553, Zfp771, Sephs2, Gm44729, Zfp768, Zfp747, Zfp764l1, Gm45184, Fbrs, Srcap, Fbxl19, Setd1a, Hsd3b7, Gm45204, Itgad, Cox6a2, Armc5, Zfp696, Ate1, Nsmce4a, Tacc2,
Plekha1, ENSMUSG00000086108, Htra1, Chst15, Oat, Fam53b, Gm45671, Edrf1, Adam12, Mgmt, Ppp2r2d, Mapk1ip1, Bnip3, Zfp511, Tubgcp2, Paox, Mtg1, Sirt3, Psmd13, Ifitm3, Ifitm6, Ptdss2, Rnh1, Cd151, Ctsd,
Lsp1, Dhcr7, Gm14376, Tpcn2, Gm16180, Mcoln1, Pnpla6, Trappc5, Gm45231, Lrrc8e, Ccl25, Elavl1, Gm7461, Gm6410, Efnb2, ENSMUSG00000040467, Lig4, 9530052E02Rik, ENSMUSG00000085573, ENSMUSG00000096957, Naxd, Cars2, Ing1, Mcf2l, Gas6,
ENSMUSG00000110278, Rasa3, Cdc16, Coprs, Fbxo25, Cln8, Mcph1, Ckap2, Thsd1, Plat, Gm45555, Gm15816, Golga7, Gm45412, Tcim, Gm16933, Plekha2, ENSMUSG00000110148, ENSMUSG00000110110, Gm45411, Gm45251, ENSMUSG00000110222, 2310008N11Rik, Plpbp, ENSMUSG00000091154,
Adgra2, Rab11fip1, Mak16, Nrg1, Gsr, Gtf2e2, ENSMUSG00000049476, Gm29243, ENSMUSG00000110015, Dusp4, Gm45301, Cldn23, Prag1, Gm38414, ENSMUSG00000110116, ENSMUSG00000110321, AI429214, ENSMUSG00000081316, Zdhhc2, Slc7a2, Pcm1, Fat1, ENSMUSG00000110409, Mtnr1a, Cyp4v3,
Tlr3, Gm45542, Irf2, Gm16675, Rwdd4a, Trappc11, Wwc2, Dctd, Aga, Spcs3, Gm45360, Galnt7, ENSMUSG00000110289, ENSMUSG00000109930, Clcn3, Gm16178, Sh3rf1, Palld, Npy1r, Naf1, Gm22018, Psd3, ENSMUSG00000110594, Zfp930, Zfp781a,
Gmip, Gatad2a, Hapln4, Slc25a42, Cope, Ddx49, Crtc1, Klhl26, Rex1bd, Fkbp8, Kxd1, Jund, ENSMUSG00000080058, Iqcn, Mpv17l2, Mast3, Arrdc2, Rpl18a, Mrpl34, Gtpbp3, Bst2, Zfp882, Zfp961, Ap1m1, Calr3,
1700030K09Rik, Slc35e1, ENSMUSG00000097000, Med26, Tmem38a, Smim7, Hmgxb4, Tom1, Gm45822, Hmox1, Mcm5, Nr3c2, Arhgap10, ENSMUSG00000097882, Gm45714, Slc10a7, Rbmxl1, Gm47209, Gm45602, Gm8077, Gm8079, Gypa, Smarca5, Usp38, Scoc,
Ndufb7, Ptger1, Pkn1, Ddx39a, Adgre5, Asf1b, Gm10644, Rfx1, C330011M18Rik, Dcaf15, Brme1, Cc2d1a, Zswim4, D8Ertd738e, Mri1, Yju2b, Trmt1, Nfix, Gadd45gip1, Farsa, ENSMUSG00000003812, Get3, ENSMUSG00000110386, Cks1brt, Vps35,
Orc6, Mylk3, Gpt2, Dnaja2, Neto2, Mir8109, N4bp1, ENSMUSG00000098434, Heatr3, ENSMUSG00000055968, Mir7071, Tent4b, Adcy7, Gm45640, Gm6658, Ces1e, Gm45764, Gnao1, ENSMUSG00000093005, Nudt21, Ogfod1, Mt1, Gm15889, Nlrc5, Psme3ip1,
Rspry1, Arl2bp, Gm7418, Adgrg1, Katnb1, Gm31036, Kifc3, 4933406B17Rik, Cnot1, 4930513N10Rik, Got2, Gm45258, Cmtm2a, Pdp2, ENSMUSG00000099465, Matcap1, ENSMUSG00000110611, Tppp3, Hsd11b2, Pard6a, Acd, Tsnaxip1, Ranbp10, Cenpt, Psmb10,
Mir7074, Smpd3, Zfp90, ENSMUSG00000054069, Tango6, Vps4a, Gm16208, Cog8, Nip7, Nqo1, Zfhx3, Ist1, Zfp821, Ap1g1, Vac14, Il34, ENSMUSG00000085068, Cog4, Sf3b3, St3gal2, Ddx19a, Ddx19b, Rfwd3, Mlkl, Znrf1,
Tmem170, Tmem231, Kars1, Terf2ip, Gm22827, Mon1b, Nudt7, Cmc2, Cenpn, Gcsh, Mphosph6, ENSMUSG00000074065, Mlycd, Osgin1, Crispld2, Zdhhc7, A130014A01Rik, 6430548M08Rik, Gse1, Mir7687, Gins2, ENSMUSG00000097773, Gm26537, Cox4i1, Emc8,
Gm27021, Gm37609, ENSMUSG00000097783, Map1lc3b, ENSMUSG00000110631, Mir7237, Mvd, Spata2l, Tcf25, Afg3l1, Rhou, Rab4a, Ccsap, Gm45890, Abcb10, Galnt2, Gm15775, Pgbd5, Cog2, Fsaf1, Gnpat, Exoc8, Egln1, Sipa1l2, Coa6,
Gm26759, Tomm20, Rbm34, ENSMUSG00000110562, Itgb1, Gm10722, Gm11168, Gm10720, Gm10719, Gm10717, Gm10715, Mir101c, Kbtbd3, Aasdhppt, Gm48674, Dcun1d5, Dync2h1, Mmp13, Birc2, Cfap300, Cep126, ENSMUSG00000111212, 1700019J19Rik, Panx1, Bkgd,
Taf1d, Slc36a4, Zfp26, Zfp426, Zfp266, Zfp846, Fbxl12os, Gm48069, Fbxl12, Ubl5, Olfm2, Shfl, Eif3g, Dnmt1, S1pr2, Mrpl4, ENSMUSG00000097439, Keap1, Atg4d, Ilf3, Mir199a-1, Smarca4, Ldlr, ENSMUSG00000097155, Kank2,
Dock6, Plppr2, Swsap1, Prkcsh, Odad3, Zfp809, Anln, Matcap2, Herpud2, Gm29642, Eepd1, Vps26b, Ncapd3, Snx19, ENSMUSG00000111109, Zbtb44, ENSMUSG00000111673, ENSMUSG00000097701, Aplp2, Prdm10, 4930517E14Rik, Gm27163, St3gal4, Tirap, Rpusd4,
Sir2l1, ENSMUSG00000066771, Pate1, Chek1, Gm27219, ENSMUSG00000093721, Slc37a2, Gm48081, Robo3, Msantd2, Tbrg1, Vwa5a, Hspa8, Gm48710, Mir100hg, Mir125b-1, Gm28119, ENSMUSG00000111511, ENSMUSG00000110981, 4930546K05Rik, Tbcel, Oaf, A030010E16Rik, Usp2, Drc12,
Hinfp, Dpagt1, H2ax, ENSMUSG00000105072, Gm48853, Hmbs, Upk2, ENSMUSG00000060380, Phldb1, Ift46, Tmem25, Gm48702, Atp5mg, ENSMUSG00000111082, Cep164, Sik3, Nxpe4, Rexo2, Gm5617, Rbm7, Nnmt, Zw10, ENSMUSG00000105991, Ttc12, Gm11149,
Sdhd, Timm8b, Alg9, Sik2, Mir34b, Mir34c, 2010007H06Rik, Pou2af3, Fdx1, Rdx, ENSMUSG00000032048, Idh3a, Psma4, AY074887, Nrg4, Scaper, Gm7435, Rcn2, Tspan3, Gm47237, Imp3, Snupn, Commd4, Ppcdc, Cyp1a1,
Edc3, Arid3b, Islr2, Stoml1, Tbc1d21, 1700072B07Rik, Insyn1, Cd276, ENSMUSG00000103486, Bbs4, Rps11-ps1, Arih1, Hexa, Myo9a, Senp8, Gm49334, Lrrc49, ENSMUSG00000095956, ENSMUSG00000111147, ENSMUSG00000088743, ENSMUSG00000111232, Calml4, Gm24526, ENSMUSG00000094201, 2300009A05Rik,
Gm16759, Gm36033, Smad6, Snapc5, Hacd3, Parp16, ENSMUSG00000095738, Spg21, Rbpms2, Ppib, Herc1, Rps27l, Lactb, Tpm1, Gm22145, Vps13c, Ice2, ENSMUSG00000086399, Gtf2a2, Myo1e, Ccnb2, Rnf111, Cgnl1, Gm38111, Gm37663,
Gm19353, Gm17828, Tex9, Nedd4, Gm7265, Pigb, Pigbos1, Rab27a, Gnb5, ENSMUSG00000111348, Leo1, Hmgcll1, Gm26903, Gclc, Elovl5, Cilk1, ENSMUSG00000065037, C920006O11Rik, ENSMUSG00000110919, Gsta13, ENSMUSG00000111423, LOC118567730, Cgas, Eef1a1, Cd109,
Cox7a2, ENSMUSG00000111827, Gm29164, 4930554C24Rik, Tent5a, Gm25125, Gm22830, Ube3d, Dop1a, Tbx18, ENSMUSG00000093937, Snhg5, Zfp949, 9430037G07Rik, 9330159M07Rik, Gm26611, Morf4l1, Tbc1d2b, Plscr2, Plscr4, Gm16262, Gm37805, ENSMUSG00000065346, Atr, 1700065D16Rik,
Gk5, ENSMUSG00000056418, Rnf7, Spsb4, Slc25a36, Nmnat3, Copb2, ENSMUSG00000051074, Gm28087, Armc8, Dbr1, Gm28586, Stag1, Msl2, Cep63, Anapc13, Amotl2, Slco2a1, Cdv3, Gm29600, Uba5, Acad11, Atp2c1, Pik3r4, Col6a5,
Wdr82, Twf2, Alas1, Gm33564, Tex264, Dcaf1, Rbm15b, Mapkapk3, Naa80, Traip, Uba7, Ip6k1, 4930535L15Rik, Apeh, 4930447F24Rik, Dag1, Gpx1, Usp4, Klhdc8b, Ccdc71, Usp19, Qars1, Qrich1, Impdh2, Ndufaf3,
ENSMUSG00000103103, Dalrd3, Wdr6, Prkar2a, Ip6k2, Gm23034, Pfkfb4, Gm38004, Shisa5, Gm7628, Camp, Cdc25a, Map4, Gm23377, Smarcc1, Nradd, Als2cl, Tmie, Lrrfip2, Mlh1, Epm2aip1, Pdcd6ip, Ubp1, Fbxl2, 4930520O04Rik,
Ccr4, Cnot10, Gpd1l, Stt3b, Tgfbr2, Gm31410, Cmc1, Gm17399, Gm33460, Mir26a-1, Plcd1, Myd88, Xylb, Slc25a38, 5830454E08Rik, Trak1, Vipr1, Lyzl4, Ss18l2, Nktr, Gm47122, Gm47136, Gm47137, Tcaim, 1110059G10Rik,
Kif15, Tmem42, Gm9856, Gm49323, Tmem158, Limd1, Sacm1l, Ccr9, Slc6a20a, Gm17200, Lztfl1, Fyco1, Clcn5, Usp27x, Gm14379, Ccdc22, Gm36995, Tfe3, Gripap1, Otud5, Hdac6, Ftsj1, Rpgr, Gm14493, Atp6ap2,
AA414768, Ddx3x, Kdm6a, Gm5383, Uba1, Cdk16, Mir5617, Syn1, ENSMUSG00000083290, Dock11, Steep1, Ube2a, Sowahd, Upf3b, Ndufa1, Rnf113a1, ENSMUSG00000080942, Lamp2, Mcts1, C1galt1c1, Thoc2, Stag2, Gm37564, Apln, Bcorl1,
Mbnl3, Hprt1, ENSMUSG00000087365, Slc9a6, Fhl1, Mcf2, Fmr1, ENSMUSG00000098736, Gm8501, Dusp9, Bcap31, Abcd1, L1cam, Naa10, Irak1, Mir718, Mir5132, ENSMUSG00000081375, ENSMUSG00000064981, Mir7091, Gm14846, Gdi1, Fam50a, Mir7092, Ikbkg,
Fam3a, F8, Fundc2, Cmc4, Rab39b, Gm25421, Gm14748, Gk, Eif2s3x, Klhl15, Fam90a1b, Apoo, Zc4h2, Msn, Igbp1, ENSMUSG00000085314, Gm14902, Nono, Ogt, ENSMUSG00000082729, Cxcr3, Ercc6l, Phka1, Gm9050, Gm14848,
ENSMUSG00000098262, Pbdc1, Magt1, Chmp1b2, Tent5d, Hmgn5, Cldn34c1, Tspan6, Cstf2, Trmt2b, Rpl36a, Gla, Hnrnph2, Armcx2, Zmat1, Morf4l2, BC065397, ENSMUSG00000081349, Rbm41, ENSMUSG00000081568, Chrdl1, Pak3, Amot, Kdm5c, Phex,
Rps6ka3, Eif1ax, Bclaf3, Pdha1, Cdkl5, Txlng, Syap1, Ap1s2, Zrsr2, Siah1b, Gemin8, Ofd1, Trappc2, Tceanc, Gm1720, ENSMUSG00000104948, Gm15261, Hccs, Gm15246, Asmt
